# 4-Methylcoumarin

Organism: Homo sapiens
Source: DSigDB
Evidence: text mining of abstracts

Genes named with it (2):
- ERBB2 (erb-b2 receptor tyrosine kinase 2): PMID 20521644, 20652740, 23639536, 23772399, 23672572, 23793847
- EMCN (endomucin): PMID 20652740, 23639536, 23772399, 23772399, 23672572, 23793847
